sensory dendrite
Drosophila melanogaster, Gene Ontology annotations

A dendrite that is found on a sensory neuron, and directly transduces a sensory signal from the sensory neuron to another neuron.

Identifier: GO:0071683
Parent terms: is a dendrite
Aspect: cellular component
Evidence codes: IBA biological aspect of ancestor; IDA direct assay; IEA electronic annotation

Genes annotated directly (15):
- ATP8B (ATPase 8B): located in, IDA PMID:24651716; IDA PMID:24821794
- DCX-EMAP (Doublecortin-domain-containing echinoderm-microtubule-associated protein): is active in, IDA PMID:37651176 | located in, IDA PMID:20975667
- Girdin (girdin): located in, IDA PMID:26058848
- Ir25a (Ionotropic receptor 25a): colocalizes with, IDA PMID:21220098 | located in, IDA PMID:19135896; IDA PMID:26580016; IEA
- Ir64a (Ionotropic receptor 64a): located in, IDA PMID:21085119; IDA PMID:21220098; IDA PMID:23804096
- Ir75a (Ionotropic receptor 75a): located in, IDA PMID:21220098
- Ir76a (Ionotropic receptor 76a): located in, IDA PMID:21220098
- Ir76b (Ionotropic receptor 76b): located in, IDA PMID:21220098
- Ir84a (Ionotropic receptor 84a): located in, IDA PMID:21220098
- Ir8a (Ionotropic receptor 8a): located in, IDA PMID:21220098; IDA PMID:23804096; IEA
- me31B (maternal expression at 31B): located in, IDA PMID:21267420
- Or22a (Odorant receptor 22a): located in, IDA PMID:21220098; IDA PMID:28476120
- Or67d (Odorant receptor 67d): located in, IDA PMID:24821794
- Sac1 (Sac1 phosphatase): located in, IDA PMID:22042447
- stum (stumble): is active in, IBA | located in, IDA PMID:24626929
